Organism: Rattus norvegicus
Source: Alliance of Genome Resources disease annotations
Evidence codes: IEA electronic annotation

Associated genes (1):
- Atp2a2 (ATPase sarcoplasmic/endoplasmic reticulum Ca2+ transporting 2): implicated via orthology, IEA based on ATP2A2 (Hsa)

Disease: acrokeratosis verruciformis
A keratosis that has material basis in mutations in the ATP2A2 gene.
Identifier: DOID:0050606
Synonyms: acrokeratosis verruciformis of Hopf; AKV; Hopf acrokeratosis verruciformis; Hopf disease
Parent terms: is a autosomal dominant disease; is a keratosis
